# autosomal dominant nonsyndromic deafness 40

Organism: Rattus norvegicus
Source: Rat Genome Database disease ontology annotations
Evidence codes: ISO sequence orthology

An autosomal dominant nonsyndromic deafness that has material basis in mutation in the CRYM gene on chromosome 16p12.

Genes annotated directly (1):
- Crym (crystallin, mu): ISO from OMIM; ISO from ClinVar PMID:24033266

Identifier: DOID:0110566
Synonyms: autosomal dominant deafness 40; AUTOSOMAL DOMINANT NONSYNDROMIC HEARING LOSS 40; DFNA40
Parent terms: is a autosomal dominant nonsyndromic deafness
